microglia differentiation (GO:0014004)
Danio rerio, FishEnrichr library GO Biological Process GeneRIF Predicted zscore

Set type: genes predicted for the term from their co-expression with genes already linked to it

Genes (81):
acvrl1 ahr2 casp8 cd180 cd2ap cebpa cnr2 crispld2 csf3a ctsba ctsk cxcl11.1 cxcl18b cybb ddit3 edem1 ehd1b enpp1 entpd1 flna fn1a fzd2 gadd45aa gba1 gna12a
grna havcr1 hmox1a ifi30a igf2b il1b il4r.1 il6st inpp5d irf3 irf7 irf8 kdm7aa lrrk2 lyn m6pr mafba mcamb mmp14b mpeg1.1 msna nfkb1 nr1h3 optn pitpnaa
pkz pmaip1 ponzr1 ptpn6 rab1ab rgs2 rnf213a slc7a7 snx5 spi1b spry4 srgap2 stat3 stat5a stat6 sting1 swap70b tgfb1a tlr1 tlr3 tlr5a tlr5b tnfa tnfb tnfrsf1a
tnfsf13b traf6 trpv1 tspan36 wt1a xbp1
